Organism: Homo sapiens
Source: ChEA3 tissue library, liver
Content: genes co-expressed with the factor in samples of this tissue

Co-expressed genes (300):
ACACB, ALDH4A1, TFR2, SARDH, CRAT, ABCC6, LRRC3, C4A, HNF4A, C1RL, NTN1, CPN2, ST6GAL1, CYP8B1, SERPINF2, AGPAT3, SLC66A2, SFXN5, CLUH, ITIH4, C4B, SLC25A42, C2orf72, PITPNM2, SLC16A13,
ARHGEF10L, H6PD, SLC43A1, PC, SOWAHB, FANCC, GGCX, SLC16A2, ABAT, ABCG8, PSD4, SLC22A7, C2, CRY2, C1R, HPN, HYAL1, SLC46A1, SLCO2B1, LRP5, MOGAT2, MYORG, ITIH1, GNE, SYT7,
SHMT1, SS18L1, AKT2, STEAP3, C3, MAT1A, RETSAT, SLC13A5, OGDHL, ESRP2, GNAO1, RANBP10, AKAP1, INHBC, CYP4F3, TMPRSS6, HPX, ADRA1B, CAMKK2, PPARA, SREBF1, TNS2, ACSL1, NADK, BOK,
RUSF1, LIPG, ECHDC2, F9, IQSEC1, TEF, PPP6R2, OAF, KLF15, MOCS1, MCCC2, F2, TTBK1, TTC38, RP5-966M1.6, PNKD, ATP2B2, CES3, KLC4, CBX7, SLC9A8, TSPAN9, FAM20A, DBH, ATF5,
CYP27A1, GC, IGSF9, ITIH3, SELENOO, ACSM2B, DPYS, BDH1, PID1, SLC22A1, AR, ACOX2, LDHD, EXOC3L4, C1orf226, C8B, C1S, SLC26A1, ALDH8A1, SUOX, SLC6A1, IVD, SRPRA, AGXT, GLYCTK,
NR1I2, HSD17B4, PEX6, LCAT, SLC28A1, SERPING1, CFB, TBC1D24, GCGR, SHFL, C6, DHTKD1, DCAF11, SH3BP2, PIPOX, MTARC2, ASPG, SHPK, CBS, ELFN1, MOCOS, HJV, CYP4A11, C19orf12, STARD5,
PGM1, GFRA1, ABTB2, CYP2D6, GPD1, ZXDC, PCK2, PEX5, PLIN4, PHAF1, MTARC1, CEBPA, PLXNB1, CGNL1, UROC1, LYNX1, NNT, PCSK6, ILRUN, PNPLA7, SLC2A4RG, GPAM, VAV2, SLC27A2, PROC,
F12, OSBP, FURIN, GALT, SLC35D1, ACP2, ACSM5, ANO1, C1orf115, NHERF2, ADAMTS13, CDHR5, ENTPD5, AZGP1P1, SLC22A3, PAIP2B, CYP4F2, CUX2, OXER1, IL6R, ACBD4, SGK2, CNNM3, ACAD10, MTMR4,
MASP1, INHBE, MLXIPL, STIMATE, SALL1, COL18A1, MTSS2, GCKR, SLC38A10, TTPAL, F7, SLC27A5, TXNDC11, XDH, LCN12, ACSM2A, SLC45A3, TOLLIP, EHHADH, TTC31, ENPEP, CNDP2, GJB1, MEGF9, PRG4,
LIMS2, PTH1R, HMGCS2, CFH, KLHDC7A, CD302, GATM, ETNK2, SLC17A2, APOF, HSD17B6, NAGS, KCND3, PHYKPL, SEPHS2, BHMT2, AOX1, SLC25A20, FTCD, SERPINA3, PNPO, ADIPOR2, SLC46A3, APBA1, SLC31A1,
KLHDC10, TRIM66, SLC47A1, COQ8A, PLEKHA6, PLIN5, THNSL2, AGXT2, DHX58, GUCD1, DENND11, HPR, FAHD2A, HAPLN4, CHDH, SYPL2, AGFG2, MAN2B2, GPHN, PALM3, HAO1, FN3K, GFOD2, SERPINA10, RAPH1,
STX1B, ABCG5, RP11-40A7.2, HABP2, ALDH1L1, TRIM14, DUSP3, TPCN2, MAOB, SMO, C8A, STPG3, PAN2, TIPE1, C3P1, TSHZ1, DTX4, UPB1, EPHX2, TPRG1L, TMT1A, GLYATL1, PCCA, LPCAT3, SCP2

Transcription factor: RXRA (retinoid X receptor alpha)
